Organism: Mus musculus
Source: DIANA-TarBase v9

Targets supported by HITS-CLIP (5):
Zfp397, Macf1, Stat2, Sars1, Pom121

Targets supported by RNA-Seq (2781):
Stc2, Arl2, Apbb3, Vps13a, Rnf113a2, Eeig2, F7, Map3k1, Rlf, Treml1, Acad10, Parp16, Paics, Celf3, Cox4i2, Gna15, Anxa1, Selenom, Pglyrp1, Ehd4, Pick1, Atp6v0d2, Rangrf, Ckap5, Sema4g,
H2bc21, Tkfc, Nsmce4a, Slc25a5, 1700025G04Rik, Nlrp10, Dnajb14, Rps27, Zfp954, Rbck1, Cnr2, Ugt1a7c, Tsen2, Ccdc163, Cdca2, Hlcs, Ca12, Coa4, Cyb5rl, Slpi, R3hcc1, Spacdr, Ubxn1, Bckdk, Nme2,
Gps2, Plppr3, Brf1, Cd5, Tspo, Acsf2, G3bp2, Paxx, Mrps21, Mtch1, Fam185a, Zmynd10, Glrx, Esrra, Ifngr1, Eif3k, Ufsp1, Pros1, Bnip3, Hagh, H2ax, Fam114a1, Idh2, Dctd, Ppp2r5d,
Mcam, Zfp229, Ccng2, Hacl1, Ndufa10, Rpl14, Ptms, Vdr, Zfr2, Sdccag8, Klhl36, Arpc4, Dab2, Ipo5, Napsa, Tspan32, Asah2, Tpt1, Entpd4, Ptgr1, Tax1bp1, Hycc1, Cers4, D2hgdh, Bckdha,
Irf4, Vav3, Pld4, Crip1, Poglut3, Ethe1, Gmds, Homez, Erf, Evi2a, Rps11, Cfap418, Agbl5, Iqsec2, Prrg4, Acp6, Tubd1, Tcf4, Arhgap18, Sdc1, Acp5, Rsph3a, Ncf2, Enc1, Mrps9,
Klk8, Oma1, Inka1, Rab3a, C5ar1, Arrdc2, Mef2c, Il4i1, Mutyh, Hmbs, Rps3, Kcnj2, Ssbp4, Utp3, Rab25, Tpd52, Rgs11, Ankmy2, Cp, Rpl39, Fxr1, Iqsec1, Cd93, Mrpl23, Gramd4,
Abracl, B3galt4, Hsp90b1, Unc93b1, Dhrs3, Srl, Deptor, Ttc5, Poll, Rin3, Rnf7, Rnf135, Usp3, Rps7, Cenpb, Cyp51, Lzts2, Nit1, Jam2, Aip, Scaper, Tifa, Rpl38, Tada1, Twf2,
Cideb, Impdh1, Mcf2l, Hscb, Alkbh7, Enpp6, Ift27, Mllt3, Cotl1, Tmem258, Cacna1f, Rab1b, Paox, Ikbip, Rplp1, Slc2a6, Hebp2, Afg1l, Kctd2, Rab32, Pear1, Cpsf1, Inpp5f, Ero1a, Lgi4,
Sh3glb2, Mtarc2, Fam199x, Cmtm6, Stk17b, Wnk2, Socs3, Ak2, Tubb2a, Ctss, Gdpd3, Ang, Spaca9, Ndufs3, Coa8, Eno1b, Ube2v1, Sdf2l1, Nrm, 2310034G01Rik, Kdelr1, Gatd3a, Ccnq, Grhpr, Zfp292,
Rwdd2a, Cryz, Zfp263, Hspe1-rs1, Jsrp1, Snx14, Nubp1, Nans, Ctsh, Ca9, Tmem176b, Ufl1, Rasgrp3, Ptger4, Idh1, Relt, Slco4a1, Tlr1, 1600014C23Rik, Folr1, Serbp1, Slc33a2, Slc29a1, Exoc3l2, Acbd5,
Ldlrap1, Hp, Rilp, Cmas, Kxd1, Ctsl, Gng12, Atrx, Pals2, Scamp5, Rps19, Znrd2, Elane, S1pr1, Cyb5d2, Agmo, Dctpp1, Birc2, Slc25a35, Tmem218, Anxa3, Rnf138, Myh14, Ift88, Wipi1,
Pck2, Rpl18, Ankrd37, Cda, Matn4, Nudt16l1, Zfp593, Pcca, Myl12b, Limd2, Acsl5, Nudt8, Csk, Pet100, Acads, Atp5f1a, Itpkb, Ost4, mt-Nd3, Mrps23, Dhdh, Rps2, Bhlhe41, Asdurf, Uqcrfs1,
Pten, Wrn, Zfp763, Mydgf, Slc13a2, Cdca7l, Mrpl16, Prkcd, Dbp, Scrn2, Cd14, Rabac1, Zfp710, Rapgef5, Tsnax, Klhl24, Cst7, Eola1, Il17ra, Vrk3, Ddt, Calr3, Ubl5, Rogdi, Fbxo31,
Dpm1, Smarcd2, Tnfrsf1b, Antkmt, Hmgxb4, Brk1, Pcf11, Txnip, Rps29, Iah1, Ccdc34, Emc9, Nexn, Gm20458, Hsp90aa1, Papss1, Mpv17l2, Pgm1, Or5b106, Pla2g4b, Cfl1, Bkgd, Cd81, Tle5, Eef1e1,
C8g, Lpcat1, Rusc1, Cd79a, Mafb, Ncoa4, Mcee, C1qbp, Ncbp2as2, Fam162a, Cebpa, Sipa1, Smpdl3b, Grk2, Pde4b, Ankrd23, Ldlrad4, Nob1, Txndc5, Rpl30, Lactb, Mrpl36, Unk, Hyi, Atp5mk,
Swi5, Gltp, Mgmt, Adi1, Fam167b, Pgam1, Zfp69, Nop10, Hnrnpa1, F9, Uqcc3, Accs, Dcaf4, Pik3ip1, Slc16a6, Stab1, Ranbp6, M1ap, Ercc5, Zfp120, Eci1, Alcam, Naglu, Trpm2, Ptpn18,
Zfyve28, Cdc5l, Pilrb2, Ehmt2, Frmd4a, Nphs1, Fcgr3, S100a13, Acat2, Rnf145, Cpq, Mphosph10, Mapkapk3, Smim26, Cacna2d2, Hmg20b, Dtwd1, Mipep, Atp5if1, Map3k20, Csf3r, Spata2l, Rabl6, Dmxl1, Emg1,
Hspb7, Cfap410, Guf1, Rnf130, Naca, Serpinb1a, Rps8, Mto1, Nfu1, Cox7c, Med12l, Rpl27a, Rwdd3, Jmjd8, Gbgt1, Zfp141, Fyco1, Smim12, Zfp780b, Trim29, Ndufs6, Smc4, Cux1, Amhr2, Snx24,
Zfp248, Atraid, Gm21981, Pcgf1, Exoc4, Lamtor1, Krt80, Cfh, Rdh9, Tubb5, Sat1, Man1c1, Hmmr, Atxn10, Csde1, Rab4b, Mxd3, Clip1, Fermt3, Tufm, Nr0b2, Nrros, Zfand1, Ccdc117, Zfp1,
Mocs1, Alox5ap, Vma22, Gatm, Card19, Dbi, Gipr, Far1, Cd38, Msh6, Rps6, Pde8b, Fcna, Acot7, Slc25a10, Metap2, Nsa2, Aldh1l1, Lrrc61, Sec31b, Mta3, Slc66a3, Sf3b5, Nol8, Cdk5rap3,
Naxe, Gm45808, 2900026A02Rik, Glb1, Klhl33, Ndufa13, Ptgr2, Rpl35, Sdhd, Vps51, Coro1c, Pbx2, Hpcal1, Haao, Rpl23, Klf9, Prrg2, Cd109, Washc3, Fam234a, Nfkbil1, Ift38, Uqcrb, Phax, Cx3cr1,
Thap11, Fpr2, H2-Oa, Wdr91, Mrps15, Sash3, Golm1, Mrpl2, Ctsz, Zfp296, Susd3, Nckap1l, Gja1, B230217C12Rik, Mrpl14, Tmem231, Psap, Hcls1, 6430548M08Rik, Ndufa1, Pif1, Uqcrh, Taf10, Pnkp, Acly,
Tjp3, Mapk8ip3, Mrps24, Gps1, Rab27a, Ola1, Rpl32, Gfus, Septin6, Mphosph8, Etfbkmt, Pam16l, Rpl9, Idh3g, Rps16, Xylt1, Gm49368, Slc22a17, Tafa2, Thoc2, Hexd, Csad, Zdhhc1, Naa16, Nme3,
Ly86, Atp5pd, Ptpa, Eef2, Cox7a2l, Inka2, Parvg, Fndc10, Ptges3l, Rab29, Rdh12, Tpcn1, Timm13, Chp1, Fuz, Ifnar2, Mtmr7, Zfp809, Hpse, Dnm1, Irf8, Jarid2, Ptprcap, Dynlt2b, Ptpre,
Klhl6, Arl3, Hnrnpul1, Jak3, Hmgcs1, Acaa1a, Mrfap1, Spag7, Haghl, Mrps26, Gsn, Pxmp4, Sem1, Vsir, Rps9, Rpl34, Lrpap1, Smpd2, Prkcq, Lsm6, Lacc1, Cxcr4, Hps1, Adarb1, Gfer,
Actr3b, Fli1, Zfp84, Slc6a13, Mpg, Psma7, Zfp385a, Haus8, Ms4a6c, Glipr2, Rpn1, 2510009E07Rik, Rhof, Endog, Aup1, Fzd7, Igsf6, Gmfg, Vwa7, Eef2kmt, Tbc1d22a, Tns4, Ppp1r18, Izumo4, Tspan14,
Eid1, Kifc3, Tsc22d3, Vdac1, Mmp12, Naa80, Gm2a, Sdhb, Ptov1, Marchf1, Ggct, Chst10, Hdac5, Mlycd, mt-Nd6, Serpinb6b, Plekhj1, Rpl7a, P4hb, Rcbtb2, Hmx2, Apol10b, Eif3m, Slx1b, Srgap3,
Nlrc4, Saal1, Egfl7, C1rl, Ttc39a, Tecr, Cdiptos, Usf2, Gpsm3, Phka2, Mrpl45, Adam10, Cfap77, Tmem219, Cox8a, Zfp810, Tcp11l2, Fbxw4, Lair1, Ing4, Gpt, Tnip2, Sat2, Pitpnc1, Icam5,
Alyref2, Hexim2, Immp2l, Manf, Wwox, Nos3, Fgd3, Poln, Mnd1, Adap2, Top2a, Acvrl1, Cox6a2, Prelid1, Zc3h10, Tbxas1, Mdp1, Dapp1, Camk2b, Pilra, Siglech, Traf3ip3, Slco2b1, Glrx2, Card14,
Notch4, Ly6m, Txn1, Clec12a, Traf7, Tnni2, Wdfy2, Impa2, Slc7a13, Rps18, Plxnb3, Porcn, Tgfbr1, Cd99l2, Xpnpep2, Rps28, Pdzk1ip1, Zscan2, Bcap29, Rpp25l, Dipk2a, Tpm2, Smyd3, Cbx3, Dcxr,
Cercam, Atp23, Eif4a2, Smarce1, Ptdss2, Slc16a12, Tvp23a, Abhd11, Stradb, Txlnb, Polg2, Fkbp7, Ccl24, Exosc5, Sdha, Ndufa2, Daglb, Pebp1, Bnip3l, Trem3, Klhl5, Orai3, Snta1, Ppm1j, Phkb,
Naa10, Srpk3, St6gal1, Cd300lg, Rpl5, Capn3, Nectin1, Rab31, Hmgcr, Them6, Coa3, Togaram1, Gpr157, Crocc, Vgll4, Fh1, Cope, Tmem176a, Uba52, Fbp1, Phpt1, Ech1, Igf1, Cmah, Slc50a1,
Eif5b, Tbc1d15, Parp3, Ufsp2, Tlr8, Fbxo36, Kptn, Cs, 4930522L14Rik, Ccnb2, Prtn3, Polr3c, Hadh, Zkscan17, Kyat1, Ube2e2, Nucleolin, Mrpl12, Gchfr, Gusb, Zfp414, Cenpe, Fahd2a, Kdm4b, Eif2a,
Csdc2, Tm4sf5, Armc9, C030006K11Rik, Msrb1, Cdk2ap2, Pigyl, Hcfc1r1, Pcyox1l, Nudt3, Oxct1, Ndufa7, Rabggtb, Rack1, Tnfaip8, Cd9, Copz2, Tmem242, Smc3, Ndufb9, Zfp36, Frmd4b, Sptssa, mt-Co1, Enox2,
Comtd1, Lpcat2, Shpk, Lin7c, Fem1a, Chchd6, Tnfsf13, Wdr46, Park7, Lrrc14b, Gm14325, Prdx3, Tgm2, S100a1, Eef1g, Zfp839, Pygb, Ctse, Ddx50, Mrnip, Rasa3, Usp30, Hdac9, Unc119, Hsp90ab1,
Abcd2, Arhgef39, Pmm1, Pfkfb3, Igfbp4, Elp3, Cgn, Camta1, Gm14296, Lpl, Amdhd2, Fam107b, Uaca, Ddx54, Sema4c, Sft2d1, Ccnd1, Ndufc2, Trim63, Rpl28, Gm4924, Micall2, Herc4, Gm14137, Fes,
Ffar4, Nek6, Zfp931, Ppm1f, Arhgef4, Pag1, Hdgfl2, Bcat2, Nxn, Top1, Tnnt1, Chtf8, Ccni, Psma8, Asap1, Npl, Eif3f, Alkbh2, Rab20, Dram1, Mif, Sh3bgrl3, Epm2a, Capzb, Rps21,
Rbmxl1, Ldb1, Map3k10, Atg4c, Jmjd7, Nck1, Ssb, Cox5a, Ckap2, Cadm1, Kank2, Vil1, Nono, Sh2d3c, Gpr55, Fads2, Yju2, Tmem160, Selenoh, Guk1, Slc44a2, Pomk, Dnajc4, Cd5l, Ss18l1,
Gngt2, Stap1, Limk1, Atad3a, Cox6a1, Csf2rb, Adgrl1, Impdh2, Snap29, Ruvbl2, Ccdc124, Btbd1, Nsun2, Hint3, Dock8, Eva1c, Sugct, Epn2, Qars1, Echdc3, Fbh1, Ccng1, Zfp383, Cd79b, Slc2a9,
Lrrc39, Appl1, Mrpl58, Cd300c2, Rps26, Rad51b, Cdca3, Ggnbp1, C1ra, Slc25a3, Mrto4, Lrg1, Naip1, Lrch4, Sidt2, Arhgap45, Sdf4, Ccm2, Mthfs, Kcnab3, Pink1, Carnmt1, Khk, Aif1, Galk1,
Ogfrl1, Arhgef3, Zfyve19, Cadps, Borcs6, Nptxr, Ndufb1, Hltf, Abcd4, Lipa, Cyp4f13, Dok2, Gzf1, Gstt1, Urod, Chchd2, Stk11, mt-Nd5, Scd2, Ebp, Pkn3, Prkag2, Abcb4, Dusp13b, Gpd1l,
Smco4, Zfp873, mt-Nd4, Ppp1r9b, Mt2, Hnrnpab, Cd68, Odad4, Lhpp, Btbd2, Hdac11, Atp5mc3, Fig4, Atp7a, Srsf7, Rps23, Zfp36l1, Fam131a, Rplp0, Gpi1, Il6ra, Clu, Mapre2, Siva1, Sema4a,
Uqcr11, Rpl37, Hmcn2, Tnfsf13b, Pgk1, Eno2, Spout1, Eif4a1, Rplp2-ps1, Prcp, Nudc, Macrod1, Stkld1, Prkn, Psmb3, Vcl, Tmprss5, Gstp1, Cox4i1, Sdsl, Naa38, Ndufb3, Cyp4f18, Mmp2, Tmem273,
Plod3, Stard4, Mettl23, Tmem134, Helb, Rgs10, Glrx3, Higd2a, Gamt, Rubcnl, Pnpo, Ston1, Faah, Bola3, Slc25a23, H2bc4, Drap1, Acbd4, Nsdhl, Rbm10, Slc12a6, Atp1a3, Ift172, Guca2b, Gsg1,
Faap100, Selenop, Cenpf, Gpank1, 4930486L24Rik, Rps3a1, Eif3e, Smad3, Mzf1, Cd101, Nudt21, Pnpla2, Ankrd34a, Plekho1, Sirpd, Nenf, Gm14391, Oas1d, Padi2, Rps15, Cep131, Mfge8, Peds1, Cops6, Rpl35rt,
Layn, Dnttip1, Psmb6, Ppard, Plxdc1, Atp5mf, Acadsb, Irak4, Zranb3, Cyp27a1, Rd3, Ocstamp, Gm14434, Fcor, Chchd5, Zfp688, Itgax, Rab34, Snrpf, Appl2, Zfp472, Esr1, Wdr83, Rrbp1, Asb11,
Pierce2, Noc2l, Aco2, Pdcd4, Igbp1, Shc1, Rtraf, Ostf1, Cep57l1, Oxa1l, Ndrg2, Pdk2, Gadd45g, Jag2, N4bp2l1, Ubxn6, Zfp768, Zfp622, Ecel1, Atp2a1, Polr3g, Ppp4c, Slc25a4, Lfng, Gm14305,
St3gal5, Sgsh, Tnfaip8l1, Csf1r, Mgst2, Ydjc, Amdhd1, Cbx8, Htra2, Vipas39, Pccb, Gadd45gip1, Uqcr10, Tnfaip8l2, Faxdc2, Gnb3, Mxd1, Ccl6, Inhbe, Slc16a3, Neurl2, Tpi1, Tmem202, Tifab, Klhl30,
Matn1, Gnb1l, Man2c1, Bmyc, Ermap, Rpl15, Rab40c, Ntpcr, Scrn3, Dgkz, Snhg4, Rftn1, Gpr180, Pid1, Spef1l, Crat, Vmac, Scp2, Abhd4, Baiap2, Fam20c, Polr2i, Rhoc, Pak1, Ndufv2,
Elovl5, Hsd11b1, Nab2, Sil1, Eva1b, Entpd1, Frat1, Lrp4, 3110040N11Rik, Snx25, Slc13a3, Galt, Polr2f, Il10ra, Dhcr24, Gapdh, Gnptab, Abhd16a, Ccdc194, Idh3b, Yipf3, Mpi, Tmem141, Mrpl17, Asrgl1,
Arl4c, Pdlim2, Tmem119, Mrpl48, Tctn1, Rpl36, Blvrb, Akr7a5, Ccpg1, Atox1, Mettl27, Tbc1d9b, Malt1, Slc2a8, Rnasek, Tubgcp5, Rbm7, Rac2, Srsf9, Sh3bp5, Cyth4, Zftraf1, Plekhh2, Azin2, Cisd3,
Thg1l, Ctnnbip1, Zfp553, Clstn3, Card9, Nop53, Dglucy, Smim35, Mr1, Ndufa8, Smim14, Hdac7, Rpl27, Clec2d, R3hdm1, Tbc1d8, Tnfrsf8, Xbp1, Milr1, Pon3, Zfp958, Dock9, Rpl36a-ps1, Il12rb1, Gdpd5,
Cbfa2t3, Gm14326, AB124611, Gpatch11, Polr1e, Tgfb3, Klhl42, Pmvk, Pth1r, Klc4, Tmem256, Mbp, Fblim1, Foxo4, Prps2, Nt5c, Abce1, Ankrd39, Gm826, Tomm22, Selenbp1, Sdc3, Noxo1, Rpl17, Fabp7,
Mvk, Cd52, Prune1, Atg9b, Tbc1d2, Tfeb, Arhgef17, Rpl41, Ftl1-ps2, Asb10, Synpo, Gcc2, Wwp1, Cebpz, Pip4k2a, Fads3, Rsbn1l, Akt3, Xpa, Fyb1, Ceacam16, Nherf1, Plin3, Adrb2, Fdxr,
Taldo1, Nhlrc4, Rusf1, Prpf40b, Hspe1, Romo1, Padi3, Olr1, Kmt5c, Mrps34, Pafah1b3, Hes6, Plod1, Upf3a, Ell2, Rpl4, Zkscan3, Pou6f1, Fkbpl, Snx21, Jund, Hexb, Cdnf, Dync2i2, Mindy1,
Coq8a, Ap4m1, Armc10, Gm49391, Slc9a5, Inpp5d, Prr33, Rps12, Atp6v1f, Vps28, Chmp2a, Rab7b, Stxbp2, Zfp652, Pcx, Dusp7, Acat1, Tbc1d16, Ddit4, Pfkp, Fam219a, Tsen34, Mipol1, Snx17, Ndufb5,
Mrpl15, Septin2, Nme4, Plaat3, Rpsa, Trf, Cdh23, Slc37a4, Rpl3, Plcg2, Echdc1, Rmdn1, Iqcc, Mis18bp1, Fkbp4, Asb2, Tsc22d1, Hint1, Rbis, Pabpc1, Aicda, Rassf3, Dbnl, Siglece, Arid3a,
Rnf167, Rbfa, Imp3, Nr3c1, Slc6a6, Zfp277, Traf4, Rpl12, Prkar1b, Cd36, St3gal6, St14, Dlg3, Zfp322a, Tspan4, Stx4a, Zbtb47, Hddc2, Cops4, Slc25a30, Thap4, Mrps7, Eef1a1, Asph, Lipc,
Cox7a1, Pex39, Tlr7, Cetn2, Pold4, Haus2, Tax1bp3, Dnaaf3, Dcstamp, Ak1, Nt5dc2, Mbd3, Prkch, B4gat1, Sqor, Ndufb11, Plcb2, Rgs2, Lgmn, Nudt6, Eif3h, Kat8, Cdhr4, Zfat, Pter,
Zfp53, Rps27a, Pycr2, Zfp692, Pdk1, Jup, Ltb, Lpin1, Fau, Cdkn2d, Alox5, Pcbp2, Riox1, Mri1, Net1, Htra3, Selenoo, Rpl10a, Ltc4s, Cox6b1, Pla2g2d, Fgd2, Echs1, Prss53, Atp5mc2,
Mtss1, Stx7, Raf1, Rell1, Gm26566, Bcl2, Blm, Nfkbid, Epha2, Cmc1, Gpr137, Akap7, Casp6, Mtrf1, Polr2l, Rdm1, Sirt3, Pgam2, Coro1b, Fbxo21, Thop1, Eif2s2, Zfp97, Rps14, B430305J03Rik,
Lyl1, Ankrd44, Lamtor4, Sord, Ankdd1a, Cish, Cd37, Creld1, Oas1c, Kif11, Ssr4, Etfb, Arl11, Mogat1, Syngr1, Tm7sf2, Arrb1, Msra, Dym, Gas7, Aurkaip1, Retreg1, Tyrobp, Rpl22l1, Rabepk,
Pald1, Lrrcc1, Angptl2, Zfp467, Cdhr1, Cd151, Nav2, Ms4a6b, Trim11, Mef2b, Il13ra1, Kif3a, Cd300lf, Thap3, Arhgap39, Tfap4, Hk2, Fgf11, Ccdc22, Rps20, Mlxipl, Uqcc6, Fibp, Mrc1, Rpl13,
Aldh3b1, Mst1, Nprl2, Hgsnat, Mtln, Hddc3, Eno1, Nuak2, Egln1, Cyth1, Dpm3, Tmem41a, Acox3, Hacd4, Abhd14b, Pik3r6, Kdm5d, Rps24, Hsf2bp, Spi1, Ccnd3, Cacna2d4, Galns, Kcnn1, Acbd6,
Adamtsl4, Sult1a1, Rps27rt, Hsd17b10, Tsr3, F10, Mrpl54, Zfp799, Prelid2, Rgcc, Clmb, Myl6, Camk2a, Scarb1, Ckap4, Exoc6, Tnxb, Gpx1, 1600014C10Rik, Rnaseh2c, Surf1, Srsf5, Sub1, Rpl35a, Sap30,
Pgls, Sart1, Ivns1abp, Adgb, Ccdc116, Nectin2, Smarca2, Fbxo32, Chst3, Eif3l, Arsb, H2az2, Fuca1, Mims2, Zfp764l1, Ccs, Zc3h6, Ppig, Cops2, Apoc2, Ivd, Fcer1g, Nrbf2, Acsl3, Rplp2,
Qsox1, Hdac10, Gda, Fundc1, Gdi2, Ctsf, Ldha, Arhgdig, Gpnmb, Crebzf, Tm2d2, Ndufs2, Robo3, Miip, Fam216a, Loxl3, Zkscan6, P2ry2, Clip2, Tnnc1, Clta, Ikbke, Rpl26, Mapk3, Gstm1,
Ptpn6, Eif3g, Cybb, Eif2d, Dgkg, Snx29, Pfkl, Vkorc1, B3gnt3, Abi3, Gbe1, Dedd2, Sptlc2, Fundc2, Snrpd2, Pgap1, Rpl19, Eif2s3y, Ppan, Gtpbp4, Nudt14, Rffl, Mvb12b, Neurl3, Tmem116,
Mtg1, Neil1, Apbb1ip, Fgr, Tspan13, Gm14322, Dhx34, Dhrs9, Cd2ap, Fbxo4, Wbp1, Mmab, Trib1, Ada, Sigmar1, Pllp, Nmnat3, Slc25a28, Sp3, Col15a1, Snrnp25, Dnajb13, Cxcl14, Arhgap22, Slc39a11,
Pabpc1l, Snrnp35, Hrc, Dok3, Ergic3, Ndufs7, Calml4, Eif3d, Zfp930, Cfap126, Grtp1, Acot1, Inpp5k, Dact3, Gpr176, Crtap, Grin1, Asb13, Tmem191, Mlec, Clpx, Ddx3y, Rnasel, Etaa1, Rpl21,
Shfl, Cct5, Clec10a, Sec62, Lrwd1, Adss2, Acadm, Pals1, Sgo2a, Nars2, Cd200r1, Tagap, Mrps16, Pdha1, Axl, Pram1, Rab11fip4, Camk1, Tor4a, Hif3a, C2, Ubald1, Aldoc, Abca1, Ahsa1,
Ucp2, Gpr183, Irf3, Mpp1, Rpl24, Tomm7, Tlcd1, Nostrin, Pik3cg, Tnfsfm13, Edem2, Glod4, Tnfrsf18, Selplg, Cdkn1b, Kbtbd11, Chst12, Zscan12, Cyp11a1, Ntmt1, Fads1, Smc1a, Capn5, Pfkm, Polk,
Sdhaf4, Colgalt1, Ncaph2, Ppfia3, Uqcc5, Dpcd, Slc8a2, Tmem51, Kif18a, Tmem276, Ptk2b, Trem1, Eef1d, Lsp1, Guca1a, Mavs, Tst, H3f3a, Rab13, Polr2e, Pgpep1, mt-Nd4l, Tmco6, Tmie, Srp72,
Dcaf8, Ephb2, Polr3e, Sema6b, Trnau1ap, Atp13a2, Enho, Cbr2, Thap7, Pfdn6, C130050O18Rik, Arpc1b, Qdpr, Laptm5, Smagp, Pgm2l1, Gtf2b, Me2, Hspa8, Ccdc85c, Snx2, Zfp445, Dars1, Rpl11, Grap,
Rpl29, Rpl8, Fdx2, Bcl2l14, Fam32a, Gripap1, Mpst, Aldh4a1, Esco2, Mocos, Pcsk4, Ptpra, Dyrk3, Ccdc181, Adap1, AA986860, Ndufb8, Ppm1m, Anapc13, Mnat1, Tmem64, Btf3, Lrmda, Fcrl1, Nthl1,
Gm5617, Fis1, Mical1, Bphl, Knstrn, Fars2, Rps18-ps5, Senp7, Eif1ad, Ndrg3, Mylip, Atp1b3, Lcorl, Ldlr, Rtcb, Adprs, Tpgs1, Arvcf, Fcsk, Psme1, Gsdmd, Pfdn5, Luc7l3, Mrpl28, Gab3,
Eid2b, Plpp2, Adm, Osgin1, Bri3bp, Dtd1, Chid1, Txndc16, Lrrc45, Ifngr2, Ncf1, Dse, Nnt, C1qb, Rnaset2a, Ppp1r12c, P2ry12, Irf2bp2, Eif3a, Tgif2, Ptp4a3, Il1b, Rcor2, Gm2026, Cox7b,
Gnai2, Lst1, Atp5mj, Dap, Ppfia4, Tcn2, Ptrh1, Ctu1, G2e3, N4bp2l2, Zbtb12, Gstt3, Il18rap, Zfp39, Ift54, Btg2, Ino80b, Ypel3, Disc1, Cpped1, Slc8a1, Fkbp15, Aldh5a1, Ccsap, Eef1b2,
Rgl3, Nudt2, Mknk2, Mccc2, Ocel1, Lyz2, Vars2, Xylt2, Fhad1, Rpl7, H2-Ob, Ndufb4, Rpl36al, Osbpl5, Lyn, Yme1l1, Polr1d, Smim29, Tcf25, Prdx5, Nectin4, Ddx41, Igfbp6, Cenpa, Tmed3,
Fcrla, Lamtor2, 1700003F12Rik, Rassf5, Hhex, Pacs1, Kmo, Sec61g, Pdlim7, Klc3, Aamp, Atp5me, Ndufa3, Mdh1, Tnfrsf9, Ipo7, 2310033P09Rik, Erp29, Ripor3, Furin, Stag2, Eif2ak4, Dok1, Maoa, Csnk1e,
Prkra, Ndufaf3, Msh5, Gale, Ndufa6, Taco1, Dhcr7, Sod1, Sod2, Tmed9, Ebpl, Gprasp3, Sla, Rab3d, Gna11, Ppdpf, Tmed1, Slc35b2, Rpl3l, Fhit, Zfp667, Sdf2, Zfp971, Fcgrt, Supt3,
2210418O10Rik, Fmo5, Exoc3l4, Adipor1, Trap1, Mrpl30, Cox14, Nubpl, Foxs1, Evl, Hyal3, Nsrp1, Cacna1s, Rab19, Rpl23a, Golga3, Trim27, Serhl, Limk2, Ganc, Rab9, Ptpro, Tle6, Zfp72, Msh2,
Il4ra, Tex14, Smap2, Tmod1, Msmo1, Tec, Mturn, Mvb12a, Septin1, Acaa1b, Kank1, Siglec1, Serpinb1c, Grk6, Dguok, Cd302, P4ha1, Cln6, Micos13, Comp, Tmem143, Mapk14, Polr1g, Pkd1l2, Radx,
Ndst1, Polr3gl, Dync2h1, P3h3, Pcnx1, Msr1, Naxd, Dnajc5, Tzmp1, Arhgap15, Ptma, Psrc1, Ik, Flot1, Zfyve21, Mgat5, Iscu, Zfp654, Tprg1l, Mycbp, Fbxw9, Glrx5, Bcl2l12, Rps18-ps6, Aarsd1,
Atp5f1d, Cdc42se1, Cisd1, Tmem203, Cct2, Glt1d1, Def6, Ctsa, Sh3bgrl, Arrb2, Morc3, Grcc10, Rps4x, Kif20b, Ntf5, Ninj1, Ccdc12, Ntn5, Gsap, Aldh6a1, Tsga10ip, Bsg, Nod1, Vegfa, Eif3i,
Plcb4, Dennd3, BC034090, Rpl36a, Ankle1, Pnrc1, Gtpbp3, Ccdc9b, Syngap1, Rasa4, Zfp932, Ckb, Srr, Fance, Hprt1, Ptprj, Nudt22, Phlda3, Cul9, Zfp524, Itgam, Aifm2, Tigar, Top2b, Nherf2,
Klhl26, Rps17, Arpc3, Dbndd2, Tpra1, Ctps2, Pam16, Ppih, C1qc, Acadvl, B630019K06Rik, Rfx5, Cwf19l2, Slc47a2, Kank3, Eif5a, Nudt9, Tomm6, Ak4, Apln, Rin2, Gpr34, Tgfbr2, Acap1, Pcmtd1,
Rnase4, 2310009B15Rik, Tecpr1, Ache, Smdt1, Nupr2, Art2a, Lsm11, Cerk, Gmpr, Hcst, Prr5, Spink5, Churc1, Mpnd, Mgst3, Tbcc, Egln3, Kif5c, Tert, Zfp469, Naga, Hs6st1, Prpf40a, Zfp52,
Ly6g6d, Rps13, Ajm1, Pdxp, Pkig, Zkscan4, Gng7, Gpr15lg, Bmf, Jaml, Zfp942, Eif4b, Mxra8, Rpl13a, P2ry6, Myo1f, Pde1c, Rpl31, Snrpa, Sec61b, Afg3l2, Dgcr6, Unc13a, Snx5, Tkt,
Ankrd13a, Gng2, Cenpx, Kif9, Pnkd, Edem1, Pla2g15, Fut7, Mcat, Rnf5, Gramd1a, Lmf1, Nfia, Isyna1, Msto1, Zfp260, Fn3k, Arsg, Htatsf1, Nit2, Sardh, Zfp715, Acad11, Idi1, Aldh16a1,
Chchd3, Cnpy2, Arhgap11a, Ccdc88b, Psmd8, Rps5, Bcs1l, Prex1, Hmgn1, Klhl17, Rps10, Dnase2a, Lsm7, Ppp1r35, Tmem40, Trir, Lcmt1, Gp9, Arhgap24, Tm6sf1, Cox5b, Espnl, Sh2b3, Ptprs, Sigirr,
Hebp1, Efna1, Rab24, Pabpc4, Hibch, Rps25, Uqcc2, Elovl6, Hbegf, Slc43a2, Gabarapl1, Nap1l1, Prss46, Npm3, Trmt2b, Apobec1, Acy1, Acss2, Gm56450, Pctp, Tmt1a, Coro1a, Cnot8, Ndufaf8, Vps33b,
Mmp24os1, Rb1, Zfp984, Hacd2, Mfng, Insig1, Clybl, Rpl18a, Atp9a, Abhd17a, Zfp175, Zkscan14, Vamp8, Ephx1, Matcap1, Gm20517, P2ry13, Eif2ak3, Pcyt2, Map4k1, U2surp, Parp1, Coa6, Cuedc1, H4c9,
Slc15a4, Pecr, Kars1, Ptprc, Trappc1, Cryl1, Higd1a, Hsd17b8, Tmcc3, Nagpa, Cldn11, Mxd4, Uck2, H1f0, Baiap2l1, Cox6c, Gm35315, Aagab, Nxpe3, Comt, Cd72, Gm4724, Ptgs1, Mpeg1, Vps13c,
Mapkapk2, Ankrd13d, Cetn4, Sdhaf1, Sik1, Ube2c, Ssh3, Clec11a, Nfam1, Pdp1, Qprt, Gpr155, Irak2, Sytl1, Prdx6, Arrdc3, Wnt6, Sh3glb1, Nop9, Hnrnpc, Clec5a, Tmem102, Slc25a1, Arhgap25, Spsb1,
Ppt1, Rsf1, S100a4, Mettl26, Tbc1d10c, Usp2, Xrra1, Kdg4, Dzip3, 5730409E04Rik, Olfm1, Rtkn, Septin7, Ccr2, Psmb8, Rad50, Cd300lb, Lyz1, Vamp4, Sf3b2, Ascc1, Polr1c, Agfg2, Cep55, Nacc2,
Isoc2a, Sh2d5, Iqcg, Epm2aip1, Npm1, Gys1, Klhl38, Cfap298, Sulf2, Tpk1, Atp5f1e, Paqr7, Tgs1, Gm45713, Slc39a2, Cysltr1, Harbi1, Oxld1, Tmem86a, Gne, Rras, Itgb2, Utp14a, Atg16l2, Rbl2,
Dnajc2, Pyroxd2, Sephs2, Rassf2, Slc25a11, Sash1, Tmem50b, Zbtb17, Ogfod2, Pltp, Dgkd, Tmem170b, Cops9, Rcsd1, Fgd4, Trp53inp1, Hdhd5, Hal, Scand1, Gatd1, Scd1, Ptges, Clec4n, Cirsr, Ttc21a,
Cytip, Ifi30, Coq9, Pik3r2, Fam219b, Adss1, S2bpcox16, Snupn, Hipk2, Rnaseh2a, Aspm, C5ar2, Slc52a2, Colec12, Arl8b, Nhp2, Sla2, Rsph1, Pdia6, Zfp943, St8sia4, Epb41l2, Ltb4r1, Rab11fip5, Fkbp1b,
Thtpa, Trmo, Acss1, Dnai1, Mcl1, Itpka, Stx18, Bin3, Pik3cd, Gpr18, Lpar6, Man2b1, H2aj, Ppm1k, Shcbp1l, Kcnk6, Gm16253, Mrps35, Per3, Hsd3b7, Gyg1, Nudt16, Col20a1, Dynlt3, Prdx2,
Samsn1, Fcgr4, Myadml2, Fkbp5, Mrpl41, Bex3, Npc2, Itm2c, Cacna1d, Creb3l3, Rida, Jmjd6, Uchl5, Mcrip2, Kif2a, Zfp386, Cyp2c55, Brd8dc, Fv1, Rhebl1, Mras, Fxyd2, Nudt13, Cbr3, Ppp1r37,
Tmem109, Clec7a, Nde1, Mki67, Tomm20, Castor1, Atosa, Garnl3, Plau, Ppt2, Cdc37, Rp9, Mvd, Adamts10, Vamp5, Edf1, Mthfsl, Fasn, Aldh2, Vapb, Emp1, Fam174a, Rilpl1, Ppm1g, Fam111a,
Ntn1, Arid4a, Kif15, Syt8, Cfap97, Cebpd, Ccdc28b, Usf1, Tbc1d30, Rarg, Fam78a, Tubb4a, Sapcd1, Kctd17, Sesn1, Zdhhc14, Itgb4, Cct4, Ndufv3, Cd33, Ltbp2, Zbtb4, Sapcd2, Csnk1g2, Ldaf1,
Rpgrip1, Slc19a1, Creb3l1, Fnbp1, Sec14l2, St3gal4, Serinc3, Zfp787, Zfp85, Lemd2, Pold2, Fgf13, Zfpm1, Tmem205, Micos10, Srbd1, Dph7, Atp5f1c, Ddx49, Zfp729b, Gucy2g, Morn1, Ifitm2, Rap1gap, mt-Atp8,
Dgat1, Selenbp2, Mbnl1, Frat2, Cass4, Nudt18, Lgals2, Nmral1, Tbc1d2b, Fabp5, Ybx1, Zfp518a, Mfsd12, Rpl22, Ndufs8, Lrrc25, Chlsn, Prcd, Fcgr2b, Rbms2, Cbr4, L3hypdh, Aatk, Card11, Tbca,
Kctd12, Zkscan8, Tmem123, Mitf, H4c8, Elac1, Fahd1, Cst3, Zfp324, Srgn, Plekha2, Pex10, Tspan10, Stk3, Pgp, Gm7072, Nub1, N4bp3, Ppp1r14b, Acaa2, Trem2, Cand2, Cdc50a, Gm5148, Gadd45b,
Psmg4, Arid4b, Fyttd1, Rap1a, Uqcrc2, Bscl2, Lage3, Dipk1a, Cd84, Serpine1, Dusp6, Gnb5, Cacfd1, Rfx7, Ythdc1, Twsg1, Atg13, Ctla2b, Ralb, Mgarp, Olfml3, Osgep, Rxrb, Trappc6a, Bacc1,
Lrrc28, Myh7b, Tlr13, Abhd12, Hyal1, Tfb1m, Slc16a7, Stub1, Gm49339, Flywch2, Reep6, Usp50, Zfp68, Fabp3, Adcy9, Itm2b, Snrpg, Xirp1, Xpc, Yipf7, Zc3h15, Ccr1, Bag2, Sh3kbp1, Gpcpd1,
Hexa, Tfr2, Vti1b, C87436, Dlg4, Phb2, Hmgcl, Eepd1, Sec14l1, Fdps, Eno3, Cracr2b, Fbxl5, Bola2, Dnajc30, Ptpn1, Ano1, Pip5k1c, Itch, Nat9, Dpys, Rpl37a, Smpdl3a, Ndufb10, Serf2,
Lmo2, Sra1, Cep68, Hoxb8, Gnl2, Themis2, Sft2d1rt, Mink1, Dusp22, Tnfrsf13b, Rpl6, Asnsd1, Matr3, Ccdc85b, Pkm, Cenpm, Pex11b, Anp32a, Abhd14a, Mycn, Glo1, Lta4h, Fxyd5, Trabd, Cnpy3,
Noazfp, Ppp1r12b, Rap1gap2, Trit1, Tmsb4x, Rmnd5b, Cmc2, Cct7, Pcbd2, Ogfod3, Pstpip1, Rp2, Engase, Adgre1, Sirt7, Rab3il1, Mrpl43, Poli, Vim, R3hdm4, Stard10, Ctla2a, Calhm6, Zfp87, Abtb1,
Use1, Klhl25, Dap3, Fam241a, Cd320, Nudt12

microRNA: mmu-miR-204-3p
